tyrosine-tRNA ligase activity
Canis lupus familiaris, Gene Ontology annotations

Catalysis of the reaction: L-tyrosine + ATP + tRNA(Tyr) = L-tyrosyl-tRNA(Tyr) + AMP + diphosphate + 2 H+.

Identifier: GO:0004831
Synonyms: tyrosyl-tRNA synthetase activity
Parent terms: is a aminoacyl-tRNA ligase activity
Aspect: molecular function
Evidence codes: IBA biological aspect of ancestor; IEA electronic annotation

Genes annotated directly (3):
- A0A8I3PSZ3: enables, IEA; IBA
- YARS1 (tyrosyl-tRNA synthetase 1): enables, IEA; IBA
- YARS2 (tyrosyl-tRNA synthetase 2): enables, IEA
